negative regulation of vasculature development involved in avascular cornea development in camera-type eye
Bos taurus, Gene Ontology annotations

Any negative regulation of vasculature development that is involved in developing an avascular cornea of a camera-type eye.

Identifier: GO:1901346
Synonyms: down regulation of vasculature development involved in avascular cornea development; down regulation of vasculature development involved in avascular cornea development in camera-type eye; down-regulation of vasculature development involved in avascular cornea development; down-regulation of vasculature development involved in avascular cornea development in camera-type eye; downregulation of vasculature development involved in avascular cornea development; downregulation of vasculature development involved in avascular cornea development in camera-type eye
Parent terms: is a negative regulation of vasculature development; part of avascular cornea development in camera-type eye
Aspect: biological process
Evidence codes: IBA biological aspect of ancestor; IEA electronic annotation; ISS sequence or structural similarity

Genes annotated directly (1):
- ANGPTL7 (angiopoietin like 7): involved in, ISS; IBA; IEA
